PMC7011072 F3
Homo sapiens, Enrichr library PFOCR Pathways 2023

Study: PMC7011072
Set type: genes read from a pathway figure of a published paper
Resource: https://pfocr.wikipathways.org/

Genes (10):
RBPJ, E2F1, IKBKE, CREB1, TNF, CCNT1, NR3C1, DLX1, PPARG, NOTCH1
